Organism: Mus musculus
Source: Gene Ontology annotations
Aspect: molecular function
Evidence codes: ISO sequence orthology; ISS sequence or structural similarity

Genes annotated directly (2):
- Colec11 (collectin sub-family member 11): enables, ISS; ISO
- Mbl1 (mannose-binding lectin (protein A) 1): enables, ISS; ISO

GO term: calcium-dependent carbohydrate binding
Binding to a carbohydrate in the presence of calcium.
Identifier: GO:0120153
Parent terms: is a carbohydrate binding
